Organism: Rattus norvegicus
Source: Gene Ontology annotations
Aspect: biological process
Evidence codes: IDA direct assay; IEA electronic annotation; IMP mutant phenotype; ISO sequence orthology; ISS sequence or structural similarity

Genes annotated directly (12):
- Chrd (chordin): involved in, ISO
- Fgfr1 (Fibroblast growth factor receptor 1): acts upstream of or within, ISO | involved in, IMP PMID:18690792; IEA
- Hmgb1 (high mobility group box 1): acts upstream of or within, IDA PMID:14744997
- Lrp5 (LDL receptor related protein 5): involved in, IEA; ISO
- Mir143 (microRNA 143): involved in, IMP PMID:22374674
- Mir31 (microRNA 31): involved in, IMP PMID:23270756
- Myc (MYC proto-oncogene, bHLH transcription factor): involved in, ISS; ISO
- Pdgfa (platelet derived growth factor subunit A): acts upstream of or within, ISO | involved in, ISS
- Sox9 (SRY-box transcription factor 9): acts upstream of or within, ISO | involved in, ISS
- Syne1 (spectrin repeat containing nuclear envelope protein 1): involved in, IMP PMID:23863972
- Tbx1 (T-box transcription factor 1): involved in, ISO
- Tgfbr2 (transforming growth factor, beta receptor 2): involved in, ISO

Genes annotated directly: acts upstream of or within, ISO (26):
Irs2 Shox2 Fbxw4 Smo Kdr Wnt5a Irs1 Gas1 Foxp1 Fgfr2 Prrx1 Prrx2 Foxf1 Ctnnb1 Foxp2 Asz1 Mycn Lrp6 Fgf9 Bmpr1a Tbx18 Shh Arhgap5 Vegfa Ihh
Wnt2

Further genes annotated to more specific terms (1):
Six1

GO term: positive regulation of mesenchymal cell proliferation
The process of activating or increasing the rate or extent of mesenchymal cell proliferation. Mesenchymal cells are loosely organized embryonic cells.
Identifier: GO:0002053
Synonyms: up regulation of mesenchymal cell proliferation; up-regulation of mesenchymal cell proliferation; upregulation of mesenchymal cell proliferation
Parent terms: is a positive regulation of cell population proliferation; is a regulation of mesenchymal cell proliferation
Regulates: positively regulates mesenchymal cell proliferation
Child terms with annotated genes: positive regulation of metanephric cap mesenchymal cell proliferation (1); positive regulation of mesenchymal cell proliferation involved in ureter development (3)
